cytosol to ERGIC protein transport
Gallus gallus, Gene Ontology annotations

The directed movement of proteins from the cystosol to the endoplasmic reticulum-Golgi intermediate compartment (ERGIC).

Identifier: GO:0106273
Parent terms: is a protein transport
Aspect: biological process
Evidence codes: IEA electronic annotation

Genes annotated directly (1):
- TMED10 (transmembrane p24 trafficking protein 10): involved in, IEA
